# HOXB8 (homeobox B8)

Organism: Homo sapiens
Source: ChEA3 tissue library, cervix
Content: genes co-expressed with the factor in samples of this tissue

Co-expressed genes (300):
HOXB4, SEPTIN3, PTPN9, GRIK3, RP13-608F4.5, GRPR, ATP6V0E2, HOXA4, SORD, DLGAP4, ECSCR, IGLV4-60, PPP2R5B, HOXA3, HCG4P7, IGHJ5, CHST1, MYO15B, UNC119B, GRIA2, HOXA1, TSPAN33, KIAA1191, ZSWIM9, SMURF1,
SIAH2, TGM3, SH3BP1, IGKV1-27, CSNK2A1, HLA-K, IGHJ4, ZNF608, HOXA7, MAX, ACKR1, RP11-146E13.5, NGFR, FADD, TBC1D14, DNAJC5, IRX6, AC027612.6, MLEC, CTNNBIP1, IGKV1-12, PRICKLE1, IGLC1, NCK2, LRRC4B,
LGI4, IGKV2D-24, ZNF710, HAS3, EIF6, RCC1L, KCNQ2, CARD11, IGHG3, WDTC1, IGKV1-5, SELENON, CYP4F22, KCNJ4, RBM38, IGKV1-33, ARL2BP, KLK13, IGKV3D-15, IGKV1-16, IGKV3D-20, PSMF1, RP11-496I2.5, ACTG1P1, STN1,
FAM86B2, FAM27B, LRRC8B, MLIP, CACNA1I, IGKV5-2, HSPA12B, PGAP4, IGKV2D-29, FABP5P7, RP11-618P13.1, PLP1, RP11-318K12.3, IGKV3-15, SLC22A31, ARFGEF3, ORAI3, TGFBR3L, RP11-231C18.3, MYADM, HOXB3, SCGB3A2, RP11-344E13.1, HLF, TP53TG3,
RP11-551L14.8, RAB1B, IGHV1OR15-9, SALL2, HOXB2, NTRK2, IGLV9-49, PHF21B, RPL29P23, SPDYE12, NOS2, IGKV1D-8, AC090774.2, CXXC4, GPN1, RASA4CP, AP003419.11, BCR, VWF, ATF7, SORBS3, AGAP2, ACTG1, ROBO4, RP11-456N14.6,
FAM30B, KCTD11, B4GALNT3, GJB5, CICP4, HLA-H, MOCS1, PI16, GABRP, ZNF256, GRID1, PPP1R16B, AC004951.5, FAM110A, ADAMTS9, INPP5A, ALOX15B, AQP1, DUXAP8, GASK1A, IGHJ3, SMAD1, ANKRD40, IGKV1D-13, IGKV2-30,
IGKC, IGKV1D-17, IGHV1-12, TOM1L2, SNRK, ADGRB3, IGKV2D-40, PAX9, LMNTD2, SMPDL3B, FBXO16, ZNF625, ENHO, RPL23AP47, HLA-J, GPR15LG, ERICH2, ARID3B, HNRNPCP7, NSFL1C, IGLL5, CDCP1, ZNF275, SLC25A1P5, TUBBP5,
GJB4, CLEC14A, HHLA1, CLIC5, RP11-10K17.3, POLDIP2, BMP8A, LRRK1, RP11-335G20.7, IVL, MAGEB17, RGS5, FLT4, FAM241B, PRMT5, ZNF137P, OVOL1, TRBV7-6, CDRT15P1, BTNL10P, CLEC3B, PEAR1, HDAC3, TPD52L2, RP11-51F16.9,
IGKV3-11, IGHV1-2, TMEM265, RNF2, SH3BGRL2, SPNS3, DLGAP3, BPIFB1, IGKV2-40, ANO1, ST6GALNAC6, AC141272.1, RPL13AP25, DDN, IGKV1-6, ISL1, ZNF718, HMGB3P20, PAQR7, PXN, CYP4F35P, RPL13P12, CRISP3, ERICH3, FGF11,
ZBTB45P2, RP13-726E6.2, NMD3P1, API5, ETNK2, AKR1E2, NT5C1B, AC136612.1, NBEAP3, PIM1, FAM184A, MFAP3L, TP53TG3D, CD177, IGLV3-1, AC027682.1, RNF2P1, HMGA1P8, DEXI, RP11-453E17.3, SVIL2P, GFRA2, PATL1, PRSS3, RAB43,
MALL, LIAT1, KRT6C, KLK12, CARHSP1, KIAA0040, RP11-423H2.1, IGKV1-17, CDK3, TEX261, NAA60, C6orf47, IFNWP19, TMEM191A, REM1, HCG9P5, RPL23AP1, NDUFV2P1, AC007389.1, HOXA6, NRN1L, IGLV2-11, RP11-464D20.2, SBSN, DRD5,
IDS, GAREM1, FOXA2, SORD2P, COCH, SCAMP5, GJB6, IL9R, TMEM121, PPP1R3A, AC233755.1, AC244489.1, IGHV1OR15-1, RP11-294C11.4, PUDP, IGKV2-26, GS1-114I9.3, RP11-55J15.2, CTC-479C5.6, NRXN2, GNPNAT1, MAPK8IP1, ADCYAP1, PARP16, RAB27B
